ZNF138 (zinc finger protein 138)
Homo sapiens, ChEA3 tissue library, breast

Content: genes co-expressed with the factor in samples of this tissue

Co-expressed genes (300):
ZNF680, SPOPL, ZMYND11, ZFP62, ZNF107, PDIK1L, PLEKHF2, ZNF254, STRBP, GPHRB, MED13, HMGN1, TLK2, ZMYM2, TOP2B, EXOC6, GPR160, EPB41L5, DHX40, TBK1, CAND1, ERI2, RPS6KB1, ZNF572, APPBP2,
PPP6R3, SP3, USP32, ATAD2B, COIL, DCP2, TRIM37, PAPOLA, SCAF8, RBAK, CEP15, SNX4, SLC9A2, FOXA1, CRNKL1, GPD1L, STYX, ZNF627, CCDC170, NBN, AGGF1, MYO5C, HECTD1, TUBD1, CLTC,
ZNF12, NRAS, IDE, INTS2, BCAS2, TRPM7, HLTF, KMT5B, RNF139, BRIP1, SLC35A1, DICER1, MIER3, GOLGA5, ZNF217, AP1G1, PRELID3B, ZNF443, ZBTB41, THOC7, FAM120AOS, CSDE1, SIKE1, GNPNAT1, RAB22A,
DDX6, LRRC37A16P, DMXL2, SETD3, TBC1D30, HIPK1, HEATR6, NUDT12, GRHL2, TRIQK, ARPP19, LEO1, MREG, CHD6, NOL11, ZFP1, SPICE1, LRRC1, RBM12B, SYNJ2BP, ATXN7L3B, ARID2, STAM2, SUCO, RPE,
PSMD6, SKA2, VPS45, SMARCD2, BRWD1, UBE4A, EPCAM, RPL30, BAG5, NCOA3, DPY19L4, ATG2B, TADA1, KDM5B, CPNE3, PPM1A, RALGAPA1, GSKIP, MATR3, HENMT1, CMTR2, PPM1D, WDR5B, ANKIB1, JPT2,
ATMIN, RMDN1, AAGAB, CDC50B, RP11-382A20.3, COG3, ZBTB26, IREB2, ANKRD18EP, DCPH1, MTMR4, EIF4B, ZBTB6, ZDHHC20, ZNF24, AP4E1, NMD3, PFDN4, CDYL2, CCDC117, LRBA, RBM27, PGGT1B, RP3-382I10.7, HACD3,
CCDC47, PRMT6, NEBL, ISOC1, MAP4K3, SLC39A9, ICA1, SKIC8, SIX4, ZNF845, SOCS4, WDR20, FAM185A, PPM1H, DMXL1, XBP1, PPP1R2, DNAJC22, LMBR1, CIPC, DLG3, ZNF239, ENSA, GABPB1, TMED8,
TDG, ZNF322, TASP1, ZNF823, MON2, PPP1R15B, KLHL12, CPSF6, ARHGAP12, STAG1, TAF9B, ZNF510, PRKAR1A, FANCM, SETDB1, ZNF75D, GNA13, ZNF92, MAPK6, TAF11, GAPVD1, RMND1, TDRKH, GID8, SAMD15,
OXR1, TMED10, CCNT1, TDRD5, MSX2, KCTD3, ZNF484, ZNF410, ZC3H11A, ATP6V1G1, WAPL, PTBP3, B3GALNT1, KLHDC2, JADE3, ASB7, LYSET, TATDN1, HOOK1, SMIM14, GTF2IP4, COP1, SPPL2A, UBR3, SRBD1,
ZNF140, ZNF252P, KLHL28, PHOSPHO2, TRAPPC6B, ZNF148, TMEM150C, INTS8, SLC38A1, NELFCD, SP1, STX6, AMZ2, EMP2, TTC39A, NRIP1, LNX2, MYEF2, NSD1, TMEM183A, SCAMP1, ZNF433, ALKBH1, SRSF1, PANK3,
SHTN1, OTUD6B, ZBTB1, SCYL2, RAD54B, EAPP, CCDC121, RAB6C, RAB3D, METTL18, TOGARAM1, ZNF354A, MBTD1, ZNF525, PCDHA11, RAD51C, BCLAF1, TYW2, CCNT2, COMMD10, PLCB1, XPOT, XPO1, ZNF730, SPTSSB,
PARD6B, SMG8, SYTL2, ANKRD46, PPP1R3D, ZNF184, SLC7A2, SUDS3, VTI1B, AFTPH, TOPBP1, RRN3, ZNF664, PSMD12, NUCKS1, PEX13, PSPC1, FYTTD1, FAM199X, GTF2E1, KRT18, MAP3K2, USP3, E2F6, ALMS1
